PCDH20
Homo sapiens, Enrichr library BioPlex 2017

Set type: proteins that physically interact with the named protein or belong to its complex
Resource: http://bioplex.hms.harvard.edu/

Genes (46):
AGAP1 ATF6 B4GALNT1 CBX6 CCDC51 CEACAM21 CELSR2 CELSR3 CHD8 CLSTN1 CNTNAP3B DCDC2B DHFR2 DKKL1 EIF2AK3 FCGR1A GTF2F1 ITGA6 ITGA7 KDELR3 LTBP1 MAP3K7 MAP7 MAP7D3 MGAT4C
NMU PCDH17 PCDH7 PCDHGA11 PCDHGB1 POP4 PPIAL4G PRSS37 PTPRD RPL23 RRM2 SIRT6 SUPT7L TAB1 TAF5L TAF9B TMEM132A TRAPPC2 TUBB3 ZNF518A ZNHIT6
